# NCI-H1623

Organism: Homo sapiens
Source: Harmonizome dataset Klijn et al., Nat. Biotechnol., 2015 Cell Line Gene Mutation Profiles
Set type: cell line
Association: gene-cell line associations by mutation of gene in cell line
Measurement: single nucleotide polymorphism by microarray

disease: adenocarcinoma; non-small cell lung cancer (lung primary) (Cell Line Ontology, CLO_0008005)

Genes (253):
NUMA1, NIPSNAP2, RNF138, DCTN1, SLC16A5, RIC8B, KIF21A, INTS1, PLCE1, SLU7, EOGT, DHRS4L2, DLG1, HDHD5, ZNF518B, CACNA2D1, ABCC4, TRPC4, ZC3H7A, MRPL11, CCDC102A, CROT, JMJD1C, ENOX1, TBCD,
ROR1, TRIM39, CALU, TNPO3, TFRC, OXLD1, DYNC2H1, RB1CC1, GTSE1, NEIL3, HOXD9, ACADL, FARP1, DNHD1, DVL3, FUBP1, MED12L, LTBP1, KEAP1, TRRAP, PARP1, EIF3F, MYO5C, PARP12, ITGA8,
EXPH5, MBD6, SMARCC2, WWOX, GPT2, SANBR, BCAS3, INPP5A, SF3B1, SSH1, TUBB1, DNER, CALB2, MUC16, PTK7, SLC35F2, PRPF8, TNRC18, THSD7A, RALY, RSRC2, ARHGAP10, IFT140, CUL9, ACOT13,
TGS1, PI4KA, ARPC5, AMOTL1, DUOXA2, SLC39A6, PRAG1, ALPG, ASMTL, TMEM260, KRABD3, SPRY4, ATP6V0E2, TLN2, PHLDB1, CRY2, OTOF, TUBD1, ANXA3, PCNX1, UBE2E3, BCL11A, TMED1, GPRASP3, AAR2,
L1CAM, ASPH, PLCB1, ATF7IP, PRR12, SLC38A7, RTEL1, HDGFL2, CERKL, CGNL1, C1RL, TOMM6, ATN1, ANKRD44, TUBGCP2, ODF2, FANCD2, ERF, CLPTM1, AOC3, KRT75, ZNF677, MAN1B1, RNF169, CNBP,
HDAC7, ARID2, CCDC136, COQ8A, RAP1GDS1, GPATCH1, EVC2, TCF7, LZTR1, POLD1, RABEPK, TRPA1, ZW10, ANAPC11, URB2, PCDHB16, WRAP73, CTU1, ZIC1, ZNF711, HOXC11, EPS15L1, URB1, PICALM, MYO19,
HADH, ASAH1, TEX2, B3GALNT2, NPEPPS, OLFML2A, KRABD5, LCA5, RASA1, ZFP69B, ECT2, SETBP1, BACH2, P3H2, NOP2, TBC1D2, STXBP5L, CRYBG3, MYH14, ZNF180, PLOD2, COL7A1, BKGD, ENOPH1, CALCOCO2,
BTN2A2, ADAR, EIF4G2, SNUPN, TP53, SOS2, IFT81, PICK1, RNF213, MMUT, PIP4P2, ABL2, TGM5, TNRC6A, ANKRD16, P2RX2, SOCS6, MAGEB2, FOXJ2, UTP25, VEGFB, ASPG, NGF, SLC9A2, ADAMTS17,
SIM2, ALG12, PKM, BCAS2, BOD1L2, ARAP2, TFCP2, TREML4, ASPM, TOB1, C2CD3, BLTP1, MYEOV, PRRC2C, SORBS1, MICAL3, DUOX2, PCGF5, TTC21B, ENO2, MTCL2, MTA3, SPDL1, PSMD1, IGFBPL1,
ARL17A, NR4A3, ZNF592, STK11, PVRIG, SOST, ST7L, DENND3, PCCB, MAP2, SCML2, PRCP, ZNF668, PTER, MAP7D3, MAK16, ZNF12, MMP28, CDH23, ATG2B, NUP210L, KCNQ2, COG5, BICRA, CYP1A2,
MRPL1, FOXC2, TLCD5
